Organism: Mus musculus
Source: CellMarker 2.0
Tissue: Interfollicular epidermis
Condition: normal

Marker genes (2):
- Axin2 (axin 2): experiment (PMID 34358453)
- Lgr6 (leucine-rich repeat-containing G protein-coupled receptor 6): experiment (PMID 34358453)

Cell type: Stem cell, Interfollicular epidermis
Cell Ontology: CL:0000034
Papers: Troy/Tnfrsf19 marks epidermal cells that govern interfollicular epidermal renewal and cornification. Stem cell reports 2021 (PMID 34358453)
